Organism: Homo sapiens
Source: miEAA, miRWalk GO mature

microRNAs (8):
- hsa-let-7i
- hsa-let-7i-5p
- hsa-miR-1-3p
- hsa-miR-124-3p
- hsa-miR-146a-5p
- hsa-miR-21-5p
- hsa-miR-26b-5p
- hsa-miR-335-5p

microRNA set: GO0052033 pathogen associated molecular pattern dependent induction by symbiont of host innate immune response
